TCPA
Homo sapiens, DGIdb

Targets (4):
- ADORA1 (adenosine A1 receptor): agonist; GuideToPharmacology
- ADORA2A (adenosine A2a receptor): agonist; GuideToPharmacology
- ADORA3 (adenosine A3 receptor): agonist; GuideToPharmacology
- ADORA2B (adenosine A2b receptor): agonist; GuideToPharmacology
